# B cell, Prostate

Organism: Homo sapiens
Source: CellMarker 2.0
Tissue: Prostate
Condition: normal

Marker genes (1):
- MS4A1 (membrane spanning 4-domains A1): reported as CD20; review (PMID 32581061)

Cell Ontology: CL:0000236
Papers: High dose-rate brachytherapy of localized prostate cancer converts tumors from cold to hot. Journal for immunotherapy of cancer 2020 (PMID 32581061)
